Organism: Homo sapiens
Source: Rat Genome Database disease ontology annotations
Evidence codes: EXP inferred from experiment; IAGP association of genotype and phenotype; ISS sequence or structural similarity

Genes annotated directly (2):
- GNRH1 (gonadotropin releasing hormone 1): EXP from CTD; IAGP from ClinVar; IAGP from OMIM; 6 more
- GNRHR (gonadotropin releasing hormone receptor): IAGP from ClinVar PMID:11397871

Disease: hypogonadotropic hypogonadism 12 with or without anosmia
A hypogonadotropic hypogonadism that has material basis in homozygous mutation in the GNRH1 gene on chromosome 8p21.
Identifier: DOID:0090072
Synonyms: familial hypogonadotrophic eunuchoidism; familial idiopathic gonadotropin deficiency; familial idiopathic gonadotrpin deficiency; FIGD; HH12; ISOLATED GNRH DEFICIENCY
Parent terms: is a autosomal recessive disease; is a hypogonadotropic hypogonadism; is a eunuchism
